Organism: Homo sapiens
Source: Harmonizome dataset Pathway Commons Protein-Protein Interactions
Set type: interacting protein
Association: protein-protein associations from low-throughput or high-throughput protein-protein interaction data
Measurement: association by data aggregation

Genes (2):
PTPN6, PTPN11

Gene list: SIGLEC11
sialic acid binding Ig-like lectin 11. This gene encodes a member of the sialic acid-binding immunoglobulin-like lectin family. These cell surface lectins are characterized by structural motifs in the immunoglobulin (Ig)-like domains and sialic acid recognition sites in the first Ig V set domain. This family member mediates anti-inflammatory and immunosuppressive signaling. Multiple transcript variants encoding different isoforms have been found for this gene. [provided by RefSeq, Oct 2011] (NCBI Entrez Gene Database, 114132)
Link: http://www.ncbi.nlm.nih.gov/gene/114132
